Organism: Homo sapiens
Source: Harmonizome dataset GO Biological Process Annotations 2015
Set type: biological process

Genes (79):
COL17A1, COL25A1, COL3A1, ADAMTS14, MMP10, COL5A3, FURIN, ADAM10, KLK6, COL7A1, MMP3, CTSS, COL4A4, ENPEP, MMP15, COL23A1, COL8A2, COL1A1, COL6A3, PRSS2, CTSD, MMP19, COL14A1, ACE2, COL10A1,
MMP2, COL15A1, COL1A2, COL4A3, ADAM9, MMP27, COL5A2, MMP7, PEPD, COL16A1, ADAMTS2, MMP16, COL4A5, COL11A2, COL11A1, COL9A2, MMP9, COL8A1, MMP1, COL5A1, MMP11, COL4A2, COL13A1, ACE, COL9A3,
COL6A2, CTSB, ADAM15, MMP20, MMP13, PLA2G1B, CTSK, MMP26, COL9A1, MMP12, ELANE, COL19A1, MMP8, COL26A1, MMP14, COL6A1, COL18A1, COL4A6, CTSL, P2RX7, ADAMTS3, COL4A1, PRTN3, MRC2, COL6A5,
COL12A1, COL2A1, COL6A6, ADAM17

Gene set: multicellular organismal catabolic process
The chemical reactions and pathways resulting in the breakdown of substances in multicellular organisms that occur at the tissue, organ, or organismal level. These processes, unlike cellular metabolism, can include transport of substances between cells when that transport is required. (Gene Ontology, GO_0044243)
Link: http://amigo.geneontology.org/amigo/term/GO:0044243
